microRNA set: NONHSAG054122
Species: Homo sapiens
Database: miEAA, NPInter mature

microRNAs (1):
hsa-miR-370-3p
